# Strongylida Infections

Organism: Rattus norvegicus
Source: Rat Genome Database disease ontology annotations
Evidence codes: IMP mutant phenotype; ISO sequence orthology

Infections with nematodes of the order STRONGYLIDA.

Genes annotated directly (10):
- Il2 (interleukin 2): ISO PMID:26542223
- Tnf (tumor necrosis factor): ISO PMID:26542223
- Aicda (activation-induced cytidine deaminase): ISO PMID:23630966
- Il17f (interleukin 17F): ISO PMID:26542223
- Il17a (interleukin 17A): ISO PMID:26542223
- Il33 (interleukin 33): ISO PMID:22331917
- Il3 (interleukin 3): ISO PMID:20500666
- Il22 (interleukin 22): ISO PMID:26542223
- Il6 (interleukin 6): ISO PMID:26542223
- Plau (plasminogen activator, urokinase): IMP PMID:18022622

Further genes annotated to more specific terms (8):
Foxp1, Il18, Il1rl1, Il5, Mag, Mbp, Mobp, Tff2

Identifier: DOID:9003369
Synonyms: Stephanurus dentatus Infection; Stephanurus dentatus Infections; Strongylida Infection; Syngamiases; Syngamiasis
Parent terms: is a Secernentea Infections
Child terms with annotated genes: angiostrongyliasis (6); strongyloidiasis (2); trichostrongyloidiasis (1); Hookworm Infections (3)
